# RNA polymerase II, holoenzyme

Organism: Arabidopsis thaliana
Source: Gene Ontology annotations
Aspect: cellular component
Evidence codes: IEA electronic annotation

A nuclear DNA-directed RNA polymerase complex containing an RNA polymerase II core enzyme as well as additional proteins and transcription factor complexes, that are capable of promoter recognition and transcription initiation from an RNA polymerase II promoter in vivo. These additional components may include general transcription factor complexes TFIIA, TFIID, TFIIE, TFIIF, or TFIIH, as well as Mediator, SWI/SNF, GCN5, or SRBs and confer the ability to recognize promoters.

Genes annotated directly (1):
- TAF2 (TBP-associated factor 2): part of, IEA

Further genes annotated to more specific terms (72):
AT1G07470, AT1G07480, AT1G12400, AT1G18340, AT1G31240, AT1G53690, AT1G55750, AT1G61700, AT1G62886, AT1G75510, AT3G02160, AT3G16680, AT3G52270, AT3G61420, AT4G17020, AT4G20330, AT4G20340, AT4G20810, AT4G21010, AT4G24440, AT4G30825, AT5G15570, AT5G59230, CAK4, CDKD1;1,
CDKD1;3, CYCH;1, EER4, ELF7, ELF8, GTF2H2, HAF01, HAF2, NERD, NRPB1, NRPB10, NRPB11, NRPB12, NRPB2, NRPB3, NRPB4, NRPB5, NRPB6A, NRPB6B, NRPB7, NRPB8A, NRPB8B, NRPB9A, NRPB9B, NRPD2A,
NRPD2B, NRPE3B, PHP, RAP74, RPB5C, TAF11, TAF11b, TAF12, TAF4, TAF4B, TAF5, TAF6B, TAF7, TAF8, TAFII15, TAFII21, TAFII59, VIP3, VIP4, VIP5, XPB1, XPB2

Identifier: GO:0016591
Synonyms: DNA-directed RNA polymerase II, holoenzyme
Parent terms: is a nuclear DNA-directed RNA polymerase complex
Child terms with annotated genes: RNA polymerase II, core complex (22); transcription factor TFIID complex (21); transcription factor TFIIA complex (4); transcription factor TFIIE complex (4); transcription factor TFIIF complex (3); transcription factor TFIIH holo complex (14); Cdc73/Paf1 complex (7)
